Organism: Homo sapiens
Source: Enrichr library GTEx Tissues V8 2023
Set type: genes expressed above or below average in a tissue or tissue sample
Resource: https://gtexportal.org/home/

Up-regulated or higher (100):
- ACMSD (aminocarboxymuconate semialdehyde decarboxylase)
- ACY1 (aminoacylase 1)
- ACY3 (aminoacylase 3)
- AGMAT (agmatinase (putative))
- AGXT2 (alanine--glyoxylate aminotransferase 2)
- AQP2 (aquaporin 2)
- AQP6 (aquaporin 6)
- ATP6V0A4 (ATPase H+ transporting V0 subunit a4)
- ATP6V0D2 (ATPase H+ transporting V0 subunit d2)
- ATP6V1B1 (ATPase H+ transporting V1 subunit B1)
- ATP6V1G3 (ATPase H+ transporting V1 subunit G3)
- BBOX1 (gamma-butyrobetaine hydroxylase 1)
- BKGD (beta-keto-L-gulonate decarboxylase)
- BSND (barttin CLCNK type accessory subunit beta)
- CDH16 (cadherin 16)
- CLCNKB (chloride voltage-gated channel Kb)
- CLDN16 (claudin 16)
- CLDN2 (claudin 2)
- CLEC18A (C-type lectin domain family 18 member A)
- CLEC18B (C-type lectin domain family 18 member B)
- CLEC18C (C-type lectin domain family 18 member C)
- CUBN (cubilin)
- CYP24A1 (cytochrome P450 family 24 subfamily A member 1)
- CYP27B1 (cytochrome P450 family 27 subfamily B member 1)
- CYS1 (cystin 1)
- DCDC2 (doublecortin domain containing 2)
- DDC (dopa decarboxylase)
- DMRT2 (doublesex and mab-3 related transcription factor 2)
- DUSP9 (dual specificity phosphatase 9)
- EMX1 (empty spiracles homeobox 1)
- FCAMR (Fc alpha and mu receptor)
- FMO1 (flavin containing dimethylaniline monoxygenase 1)
- FOXI1 (forkhead box I1)
- FXYD2 (FXYD domain containing ion transport regulator 2)
- FXYD4 (FXYD domain containing ion transport regulator 4)
- GGT1 (gamma-glutamyltransferase 1)
- GLYAT (glycine-N-acyltransferase)
- HNF1B (HNF1 homeobox B)
- HOXB6 (homeobox B6)
- IL17RB (interleukin 17 receptor B)
- KCNJ1 (potassium inwardly rectifying channel subfamily J member 1)
- KCP (kielin cysteine rich BMP regulator)
- KL (klotho)
- LRP2 (LDL receptor related protein 2)
- LY6L (lymphocyte antigen 6 family member L)
- LYG1 (lysozyme g1)
- MCCD1 (mitochondrial coiled-coil domain 1)
- MIOX (myo-inositol oxygenase)
- NAT8 (N-acetyltransferase 8 (putative))
- NPHS1 (NPHS1 adhesion molecule, nephrin)
- NPHS2 (NPHS2 stomatin family member, podocin)
- OGDHL (oxoglutarate dehydrogenase L)
- OR2T10 (olfactory receptor family 2 subfamily T member 10)
- PAX2 (paired box 2)
- PDZK1 (PDZ domain containing 1)
- PDZK1IP1 (PDZK1 interacting protein 1)
- PKHD1 (PKHD1 ciliary IPT domain containing fibrocystin/polyductin)
- PODXL (podocalyxin like)
- PRODH2 (proline dehydrogenase 2)
- PTH1R (parathyroid hormone 1 receptor)
- RBP5 (retinol binding protein 5)
- RHBG (Rh family B glycoprotein)
- SLC12A3 (solute carrier family 12 member 3)
- SLC13A1 (solute carrier family 13 member 1)
- SLC13A3 (solute carrier family 13 member 3)
- SLC16A4 (solute carrier family 16 member 4)
- SLC17A1 (solute carrier family 17 member 1)
- SLC17A3 (solute carrier family 17 member 3)
- SLC22A11 (solute carrier family 22 member 11)
- SLC22A12 (solute carrier family 22 member 12)
- SLC22A13 (solute carrier family 22 member 13)
- SLC22A2 (solute carrier family 22 member 2)
- SLC22A24 (solute carrier family 22 member 24)
- SLC22A6 (solute carrier family 22 member 6)
- SLC22A8 (solute carrier family 22 member 8)
- SLC34A1 (solute carrier family 34 member 1)
- SLC34A3 (solute carrier family 34 member 3)
- SLC3A1 (solute carrier family 3 member 1)
- SLC47A2 (solute carrier family 47 member 2)
- SLC4A9 (solute carrier family 4 member 9)
- SLC5A10 (solute carrier family 5 member 10)
- SLC5A12 (solute carrier family 5 member 12)
- SLC5A2 (solute carrier family 5 member 2)
- SLC6A13 (solute carrier family 6 member 13)
- SLC6A18 (solute carrier family 6 member 18)
- SPP1 (secreted phosphoprotein 1)
- TINAG (tubulointerstitial nephritis antigen)
- TMEM174 (transmembrane protein 174)
- TMEM207 (transmembrane protein 207)
- TMEM213 (transmembrane protein 213)
- TMEM252 (transmembrane protein 252)
- TMEM52B (transmembrane protein 52B)
- TMEM72 (transmembrane protein 72)
- TRPV5 (transient receptor potential cation channel subfamily V member 5)
- UGT1A9 (UDP glucuronosyltransferase family 1 member A9)
- UGT2B7 (UDP glucuronosyltransferase family 2 member B7)
- UGT3A1 (UDP glycosyltransferase family 3 member A1)
- UNC5CL (unc-5 family C-terminal like)
- UPP2 (uridine phosphorylase 2)
- ZPLD1 (zona pellucida like domain containing 1)

Set: Kidney - Cortex Male 60-69
